3-sulfolactaldehyde reductase activity
Escherichia coli K-12, Gene Ontology annotations

Catalysis of the reaction 2,3-dihydroxypropane-1-sulfonate + NAD+ = 3-sulfolactaldehyde + NADH + H+.

Identifier: GO:0061596
Parent terms: is a oxidoreductase activity, acting on the CH-OH group of donors, NAD or NADP as acceptor
Aspect: molecular function
Evidence codes: IDA direct assay; IEA electronic annotation

Genes annotated directly (1):
- yihU (3-sulfolactaldehyde reductase): enables, IDA PMID:24463506; IEA
